ZDHHC17 (Homo sapiens): relations recorded in curated interaction databases

ZDHHC17 interacts with ABCG4 (IntAct/BioGRID) [PMID 24705354]; ACRBP (BioGRID) [PMID 33961781]; ACTR1B (IntAct/BioGRID) [PMID 24705354]; ADD1 (BioGRID) [PMID 24705354]; AHDC1 (IntAct/BioGRID) [PMID 24705354]; AIDA (IntAct/BioGRID) [PMID 24705354]; AK3 (IntAct/BioGRID) [PMID 24705354]; ALKBH3 (IntAct/BioGRID) [PMID 24705354]; AMIGO3 (IntAct/BioGRID) [PMID 28514442, 33961781]; ANKRD50 (IntAct/BioGRID) [PMID 24705354]; ANXA11 (IntAct/BioGRID) [PMID 24705354]; AOPEP (IntAct/BioGRID) [PMID 28514442, 33961781]; APBB1IP (IntAct/BioGRID) [PMID 24705354]; ARFGAP3 (IntAct/BioGRID) [PMID 24705354]; ARSL (BioGRID) [PMID 33961781]; ASF1A (IntAct/BioGRID) [PMID 24705354]; ASIC4 (IntAct/BioGRID) [PMID 24705354]; ATF2 (IntAct/BioGRID) [PMID 24705354]; B4GALT3 (BioGRID) [PMID 26186194]; BAIAP2 (IntAct/BioGRID) [PMID 24705354]; BCAS3 (IntAct/BioGRID) [PMID 24705354]; BCAS4 (BioGRID) [PMID 24705354]; BEX2 (IntAct/BioGRID) [PMID 24705354]; BSCL2 (IntAct/BioGRID) [PMID 26186194, 28514442, 33961781]; BTF3 (IntAct/BioGRID) [PMID 24705354].
ZDHHC17 interacts with C1orf216 (IntAct/BioGRID) [PMID 24705354]; C20orf141 (IntAct/BioGRID) [PMID 24705354]; C3AR1 (IntAct/BioGRID) [PMID 28514442, 33961781]; CAPN2 (IntAct/BioGRID) [PMID 24705354]; CBS (IntAct/BioGRID) [PMID 24705354]; CCDC120 (IntAct/BioGRID) [PMID 24705354]; CCDC7 (IntAct/BioGRID) [PMID 24705354]; CCL1 (IntAct) [PMID 33179750]; CCNE2 (IntAct/BioGRID) [PMID 24705354]; CDCA7L (IntAct) [PMID 24705354]; CDSN (IntAct/BioGRID) [PMID 24705354]; CENPBD2P (BioGRID) [PMID 24705354]; CHMP1A (IntAct/BioGRID) [PMID 24705354]; CIB1 (IntAct/BioGRID) [PMID 24705354]; CLRN3 (IntAct/BioGRID) [PMID 24705354]; CNDP2 (IntAct/BioGRID) [PMID 24705354]; CNKSR1 (IntAct/BioGRID) [PMID 24705354]; CNP (IntAct/BioGRID) [PMID 24705354]; COG3 (IntAct/BioGRID) [PMID 24705354]; CSNK1D (IntAct/BioGRID) [PMID 24705354]; CSTA (IntAct/BioGRID) [PMID 24705354]; CTCFL (IntAct/BioGRID) [PMID 24705354]; CTHRC1 (IntAct/BioGRID) [PMID 24705354]; DALRD3 (IntAct/BioGRID) [PMID 24705354]; DAXX (IntAct/BioGRID) [PMID 24705354].
ZDHHC17 interacts with DELE1 (IntAct/BioGRID) [PMID 24705354]; DGCR2 (BioGRID) [PMID 33961781]; DHX57 (IntAct/BioGRID) [PMID 28514442, 33961781]; DIXDC1 (IntAct/BioGRID) [PMID 24705354]; DLG4 (BIND/HPRD) [PMID 15603740]; DLK1 (BioGRID) [PMID 24705354]; DNAH11 (BioGRID) [PMID 24705354]; DNAJC5 (IntAct/BioGRID) [PMID 29997244, 33957083, 33961781]; DNAJC5B (BioGRID) [PMID 33961781]; DNM2 (IntAct) [PMID 32814053]; DR1 (IntAct/BioGRID) [PMID 24705354]; DTX3 (IntAct/BioGRID) [PMID 24705354]; E2F8 (IntAct/BioGRID) [PMID 24705354]; EDRF1 (IntAct/BioGRID) [PMID 24705354]; EEF1A1 (IntAct/BioGRID) [PMID 24705354]; EEF1G (IntAct/BioGRID) [PMID 24705354]; EIF3E (IntAct/BioGRID) [PMID 24705354]; ELAVL1 (BioGRID) [PMID 19322201]; ERCC6L (IntAct/BioGRID) [PMID 24705354]; EVL (IntAct/BioGRID) [PMID 24705354]; EXD2 (BioGRID) [PMID 32877691]; EXOSC9 (IntAct/BioGRID) [PMID 24705354]; EYA3 (IntAct/BioGRID) [PMID 24705354]; F11R (BioGRID) [PMID 33961781]; F2RL1 (BioGRID) [PMID 33961781].
ZDHHC17 interacts with FAM135B (IntAct/BioGRID) [PMID 24705354, 26186194, 28514442, 33961781]; FAM8A1 (IntAct/BioGRID) [PMID 28514442, 33961781]; FAM9A (IntAct/BioGRID) [PMID 24705354]; FBH1 (IntAct/BioGRID) [PMID 24705354]; FEZ2 (IntAct/BioGRID) [PMID 24705354]; FKBP6 (BioGRID) [PMID 24705354]; FOXD4L6 (IntAct/BioGRID) [PMID 24705354]; FTL (IntAct/BioGRID) [PMID 24705354]; FUT2 (IntAct/BioGRID) [PMID 24705354]; FUT3 (IntAct/BioGRID) [PMID 28514442, 33961781]; FUT9 (IntAct/BioGRID) [PMID 24705354]; GABBR1 (BioGRID) [PMID 33961781]; GABPB1 (IntAct/BioGRID) [PMID 24705354]; GABPB2 (IntAct/BioGRID) [PMID 24705354]; GAD2 (BIND) [PMID 15603740]; GATA1 (IntAct/BioGRID) [PMID 24705354]; GDAP1 (IntAct) [PMID 32814053]; GOLGA2 (IntAct/BioGRID) [PMID 24705354]; GOLPH3L (IntAct/BioGRID) [PMID 24705354]; GPM6A (IntAct/BioGRID) [PMID 24705354]; GPR135 (IntAct/BioGRID) [PMID 24705354]; GPR182 (BioGRID) [PMID 33961781]; GPR35 (BioGRID) [PMID 33961781]; GPR55 (BioGRID) [PMID 33961781]; GRB10 (IntAct/BioGRID) [PMID 24705354].
ZDHHC17 interacts with GSK3A (IntAct/BioGRID) [PMID 24705354]; GUSBP3 (BioGRID) [PMID 24705354]; H2AP (IntAct/BioGRID) [PMID 24705354]; H2BC9 (IntAct/BioGRID) [PMID 24705354]; H3C1 (IntAct/BioGRID) [PMID 24705354]; H3C10 (IntAct/BioGRID) [PMID 24705354]; H3C11 (IntAct/BioGRID) [PMID 24705354]; H3C12 (IntAct/BioGRID) [PMID 24705354]; H3C2 (IntAct/BioGRID) [PMID 24705354]; H3C3 (IntAct/BioGRID) [PMID 24705354]; H3C4 (IntAct/BioGRID) [PMID 24705354]; H3C6 (IntAct/BioGRID) [PMID 24705354]; H3C7 (IntAct/BioGRID) [PMID 24705354]; H3C8 (IntAct/BioGRID) [PMID 24705354]; HBG1 (BioGRID) [PMID 24705354]; HBG2 (IntAct) [PMID 24705354]; HCST (BioGRID) [PMID 33961781]; HECTD3 (IntAct/BioGRID) [PMID 24705354]; HERC2 (BioGRID) [PMID 25476789]; HLA-A (IntAct/BioGRID) [PMID 24705354]; HLA-DRB1 (BioGRID) [PMID 24705354]; HLA-DRB3 (IntAct) [PMID 24705354]; HMBS (IntAct/BioGRID) [PMID 24705354]; HOXA3 (IntAct/BioGRID) [PMID 24705354]; HS1BP3 (IntAct/BioGRID) [PMID 24705354].
ZDHHC17 interacts with HTT (BIND/IntAct/BioGRID/HPRD) [PMID 9700202, 12393793, 15603740, 23275563, 24705354, 32814053]; IFT20 (IntAct/BioGRID) [PMID 24705354]; IFT57 (IntAct/BioGRID) [PMID 24705354]; INPP5D (IntAct/BioGRID) [PMID 24705354]; IPPK (IntAct/BioGRID) [PMID 28514442, 33961781]; ITGA8 (BioGRID) [PMID 33961781]; JMJD7 (IntAct) [PMID 24705354]; KHDC4 (IntAct/BioGRID) [PMID 24705354]; KIAA0408 (IntAct/BioGRID) [PMID 24705354]; KIR2DL2 (IntAct) [PMID 15603740]; KLK8 (IntAct/BioGRID) [PMID 24705354]; KNSTRN (IntAct/BioGRID) [PMID 24705354]; KRAS (IntAct/BioGRID) [PMID 24705354]; KRT17 (IntAct/BioGRID) [PMID 24705354]; KRT8P12 (BioGRID) [PMID 24705354]; KRTAP11-1 (IntAct/BioGRID) [PMID 24705354]; KRTAP9-2 (IntAct/BioGRID) [PMID 24705354]; LASP1 (IntAct/BioGRID) [PMID 24705354]; LCA5L (IntAct/BioGRID) [PMID 24705354]; LCTL (BioGRID) [PMID 33961781]; LDLRAD1 (BioGRID) [PMID 33961781]; LGALS9C (IntAct/BioGRID) [PMID 24705354]; LIN28A (IntAct/BioGRID) [PMID 24705354]; LMAN2L (IntAct/BioGRID) [PMID 24705354]; LMBR1L (BioGRID) [PMID 31073040].
ZDHHC17 interacts with LPAR1 (IntAct/BioGRID) [PMID 26186194, 28514442, 33961781]; LPAR2 (BioGRID) [PMID 33961781]; LPAR6 (BioGRID) [PMID 26186194]; LRRC45 (IntAct/BioGRID) [PMID 24705354]; LTA (IntAct) [PMID 33179750]; LY6G6C (IntAct/BioGRID) [PMID 24705354]; MANF (IntAct/BioGRID) [PMID 24705354]; MAP2K4 (BioGRID) [PMID 31938047]; MAP2K7 (BioGRID) [PMID 31938047]; MAP3K19 (BioGRID) [PMID 24705354]; MDFI (BioGRID) [PMID 33961781]; MIIP (IntAct/BioGRID) [PMID 24705354]; MLH3 (IntAct/BioGRID) [PMID 24705354]; MRFAP1 (IntAct/BioGRID) [PMID 24705354]; MRFAP1L1 (IntAct/BioGRID) [PMID 24705354]; MSANTD3 (IntAct/BioGRID) [PMID 24705354]; MSRB2 (IntAct/BioGRID) [PMID 24705354]; MYBPHL (IntAct/BioGRID) [PMID 24705354]; MYOZ2 (IntAct/BioGRID) [PMID 24705354]; NCBP1 (IntAct/BioGRID) [PMID 24705354]; NEBL (IntAct/BioGRID) [PMID 24705354]; NFATC2IP (IntAct/BioGRID) [PMID 24705354]; NFYC (IntAct/BioGRID) [PMID 20936779]; NIFK (IntAct/BioGRID) [PMID 24705354]; NPFF (IntAct/BioGRID) [PMID 24705354].
ZDHHC17 interacts with NRG1 (IntAct/BioGRID) [PMID 26186194, 28514442, 33961781]; NRSN2 (IntAct/BioGRID) [PMID 26186194, 28514442]; ODF2 (IntAct/BioGRID) [PMID 24705354]; OFCC1 (IntAct/BioGRID) [PMID 24705354]; OPTN (IntAct/BioGRID) [PMID 24705354]; OTUD7B (IntAct/BioGRID) [PMID 24705354]; OTX2 (IntAct/BioGRID) [PMID 24705354]; P2RY8 (BioGRID) [PMID 33961781]; PABIR3 (IntAct/BioGRID) [PMID 24705354]; PBRM1 (IntAct/BioGRID) [PMID 24705354]; PDE4D (IntAct/BioGRID) [PMID 24705354]; PDPK1 (IntAct/BioGRID) [PMID 24705354]; PDZK1IP1 (IntAct/BioGRID) [PMID 24705354]; PHF5A (IntAct/BioGRID) [PMID 24705354]; PIK3R1 (IntAct/BioGRID) [PMID 24705354]; PLA2G4B (BioGRID) [PMID 24705354]; PLAC8L1 (BioGRID) [PMID 33961781]; PLEKHB1 (IntAct/BioGRID) [PMID 24705354]; PLSCR4 (IntAct/BioGRID) [PMID 26186194, 28514442, 33961781]; PPP1R21 (IntAct/BioGRID) [PMID 24705354]; PPP2R5E (IntAct/BioGRID) [PMID 24705354]; PPTC7 (IntAct/BioGRID) [PMID 24705354]; PRMT5 (IntAct/BioGRID) [PMID 24705354]; PTH2R (BioGRID) [PMID 33961781]; PTMA (BioGRID) [PMID 24705354].
ZDHHC17 interacts with QRICH1 (IntAct/BioGRID) [PMID 24705354]; RAB39B (IntAct/BioGRID) [PMID 24705354]; RAD51 (IntAct/BioGRID) [PMID 24705354]; RANGRF (IntAct/BioGRID) [PMID 24705354]; RAP1B (IntAct/BioGRID) [PMID 24705354]; RBM5 (IntAct/BioGRID) [PMID 24705354]; RCAN3 (IntAct/BioGRID) [PMID 24705354]; RFFL (IntAct) [PMID 32814053]; RIC8A (IntAct/BioGRID) [PMID 24705354]; RIMS3 (IntAct) [PMID 24705354]; RNF20 (IntAct/BioGRID) [PMID 24705354]; RNF38 (IntAct/BioGRID) [PMID 24705354]; RSBN1L (IntAct/BioGRID) [PMID 24705354]; RUBCNL (IntAct/BioGRID) [PMID 24705354]; SCAP (BioGRID) [PMID 33961781]; SCNM1 (IntAct/BioGRID) [PMID 24705354]; SEMA4G (IntAct/BioGRID) [PMID 24705354]; SETDB1 (IntAct/BioGRID) [PMID 24705354]; SF3A3 (IntAct/BioGRID) [PMID 24705354]; SHOX2 (IntAct/BioGRID) [PMID 24705354]; SKA3 (IntAct/BioGRID) [PMID 24705354]; SLC1A3 (IntAct/BioGRID) [PMID 24705354]; SLC25A31 (IntAct/BioGRID) [PMID 24705354]; SLC39A8 (IntAct/BioGRID) [PMID 28514442, 33961781]; SLC9A9 (IntAct/BioGRID) [PMID 24705354].
ZDHHC17 interacts with SLX9 (IntAct/BioGRID) [PMID 24705354]; SMARCB1 (IntAct/BioGRID) [PMID 24705354]; SNAP23 (IntAct/BioGRID) [PMID 24705354]; SNAP25 (IntAct/HPRD) [PMID 15603740]; SNW1 (IntAct/BioGRID) [PMID 24705354]; SOX14 (IntAct/BioGRID) [PMID 24705354]; SP2 (IntAct/BioGRID) [PMID 24705354]; SPRED1 (IntAct/BioGRID) [PMID 24705354]; SPRED2 (IntAct/BioGRID) [PMID 24705354, 33961781]; SPRED3 (BioGRID) [PMID 24705354]; SPRY2 (IntAct/BioGRID) [PMID 24705354, 25416956, 26186194, 28514442, 33961781]; SPRY3 (IntAct/BioGRID) [PMID 32296183]; SPRY4 (IntAct/BioGRID) [PMID 24705354]; SREBF2 (IntAct/BioGRID) [PMID 20936779]; SRPRA (IntAct/BioGRID) [PMID 28514442, 33961781]; SRSF4 (IntAct/BioGRID) [PMID 24705354]; STK25 (IntAct/BioGRID) [PMID 24705354]; STK3 (IntAct) [PMID 24705354]; STN1 (IntAct/BioGRID) [PMID 24705354]; STX16 (IntAct/BioGRID) [PMID 24705354]; SUMF2 (IntAct/BioGRID) [PMID 24705354]; SYT1 (BIND/IntAct/HPRD) [PMID 15603740]; TACR3 (BioGRID) [PMID 33961781]; TAF8 (IntAct/BioGRID) [PMID 24705354, 26186194, 33961781]; TBXA2R (BioGRID) [PMID 33961781].
ZDHHC17 interacts with TEAD1 (IntAct/BioGRID) [PMID 24705354]; THAP7 (IntAct/BioGRID) [PMID 24705354]; TIGD1 (IntAct/BioGRID) [PMID 24705354]; TMC6 (IntAct/BioGRID) [PMID 24705354]; TMCC1 (IntAct/BioGRID) [PMID 24705354]; TMEM115 (IntAct/BioGRID) [PMID 24705354]; TMEM186 (IntAct/BioGRID) [PMID 24705354]; TMEM9 (BioGRID) [PMID 33961781]; TMPRSS2 (BioGRID) [PMID 34709727]; TMTC1 (IntAct/BioGRID) [PMID 24705354]; TNFAIP1 (IntAct/BioGRID) [PMID 24705354]; TNFRSF19 (IntAct/BioGRID) [PMID 28514442, 33961781]; TNFSF10 (IntAct/BioGRID) [PMID 24705354]; TOX (IntAct/BioGRID) [PMID 24705354]; TPGS2 (IntAct/BioGRID) [PMID 24705354]; TRIM67 (BioGRID) [PMID 36215168]; TRIP10 (IntAct/BioGRID) [PMID 24705354]; TRMT9B (BioGRID) [PMID 26186194]; TSPAN15 (BioGRID) [PMID 33961781]; TTC23 (IntAct/BioGRID) [PMID 24705354]; TTLL7 (BioGRID) [PMID 24705354]; TUT7 (IntAct/BioGRID) [PMID 24705354]; TXNDC12 (IntAct/BioGRID) [PMID 24705354]; TXNDC15 (IntAct/BioGRID) [PMID 24705354]; TYROBP (BioGRID) [PMID 33961781].
ZDHHC17 interacts with UBAC1 (IntAct/BioGRID) [PMID 24705354]; UBE2K (IntAct/BioGRID) [PMID 24705354]; USP18 (IntAct/BioGRID) [PMID 24705354]; USP32 (IntAct/BioGRID) [PMID 24705354]; VIPR1 (BioGRID) [PMID 33961781]; VIPR2 (BioGRID) [PMID 33961781]; VN1R10P (BioGRID) [PMID 24705354]; VSX2 (IntAct/BioGRID) [PMID 24705354]; WAC (IntAct/BioGRID) [PMID 24705354]; WASF2 (IntAct/BioGRID) [PMID 24705354]; WDR20 (IntAct/BioGRID) [PMID 24705354]; WFS1 (IntAct) [PMID 32814053]; YIF1A (IntAct/BioGRID) [PMID 24705354]; YTHDF3 (IntAct/BioGRID) [PMID 24705354]; ZCCHC17 (IntAct/BioGRID) [PMID 24705354]; ZFC3H1 (IntAct/BioGRID) [PMID 24705354]; ZFP2 (IntAct/BioGRID) [PMID 24705354]; ZFP36 (IntAct/BioGRID) [PMID 24705354]; ZFYVE19 (IntAct/BioGRID) [PMID 24705354]; ZHX1-C8orf76 (IntAct) [PMID 32814053]; ZNF333 (IntAct/BioGRID) [PMID 24705354]; ZNF341 (IntAct/BioGRID) [PMID 24705354]; ZNF597 (IntAct/BioGRID) [PMID 24705354]; ZNF624 (IntAct/BioGRID) [PMID 24705354]; ZNF667-AS1 (BioGRID) [PMID 24705354].
ZDHHC17 interacts with ZSCAN9 (IntAct/BioGRID) [PMID 24705354].